Organism: Homo sapiens
Source: Harmonizome dataset GO Biological Process Annotations 2025
Set type: biological process
Association: gene-biological process associations from curated gene annotations
Measurement: association by literature curation

Genes (9):
- SUCLG1 (succinate-CoA ligase GDP/ADP-forming subunit alpha)
- ACOT4 (acyl-CoA thioesterase 4)
- SUCLA2 (succinate-CoA ligase ADP-forming subunit beta)
- NUDT7 (nudix hydrolase 7)
- DLST (dihydrolipoamide S-succinyltransferase)
- NUDT19 (nudix hydrolase 19)
- OGDH (oxoglutarate dehydrogenase)
- SUCLG2 (succinate-CoA ligase GDP-forming subunit beta)
- NUDT8 (nudix hydrolase 8)

Gene set: succinyl-CoA metabolic process
The chemical reactions and pathways involving succinyl-CoA, a compound composed of the monovalent acyl group 3-carboxypropanoyl, derived from succinic acid by loss of one OH group, linked to coenzyme A. (Gene Ontology, GO_0006104)
Link: http://amigo.geneontology.org/amigo/term/GO:0006104
